# proximal/distal pattern formation, imaginal disc (GO:0007449)

Organism: Drosophila melanogaster
Source: FlyEnrichr library GO Biological Process 2018
Set type: genes annotated to a Gene Ontology biological process

Genes (19):
- B-H2 (BarH2)
- vg (vestigial)
- B-H1 (BarH1)
- disco (disconnected)
- ap (apterous)
- Dll (Distal-less)
- ru (roughoid)
- tsh (teashirt)
- Lim1 (LIM homeobox 1)
- N (Notch)
- dac (dachshund)
- Fbxl7 (F-box and leucine-rich repeat protein 7)
- hh (hedgehog)
- rho (rhomboid)
- vn (vein)
- jing (jing)
- hth (homothorax)
- Egfr (Epidermal growth factor receptor)
- dpp (decapentaplegic)
